Phenotype: Hypoplastic fingernail
Species: Homo sapiens
Database: Human Phenotype Ontology gene annotations
Description: Underdevelopment of a fingernail.
Identifier: HP:0001804
Synonyms: Small fingernail; Underdeveloped fingernail
Parent terms: is a Abnormal fingernail morphology; is a Small nail
Child terms with annotated genes: Hypoplastic fifth fingernail (14); Hypoplastic thumbnail (2)

Genes with this phenotype in their diseases (40):
- ARHGAP31 (Rho GTPase activating protein 31): Adams-Oliver syndrome (ORPHA:974, occasional)
- ATP6V1B2 (ATPase H+ transporting V1 subunit B2): Zimmermann-Laband syndrome (ORPHA:3473, frequent)
- BMPER (BMP binding endothelial regulator): diaphanospondylodysostosis (OMIM:608022)
- CCDC22 (CCC complex scaffolding subunit CCDC22): 3C syndrome (ORPHA:7, occasional)
- CDKN1C (cyclin dependent kinase inhibitor 1C): Silver-Russell syndrome due to a point mutation (ORPHA:397590, occasional)
- CENPT (centromere protein T): short stature and microcephaly with genital anomalies (OMIM:618702, 1/2)
- COL11A1 (collagen type XI alpha 1 chain): fibrochondrogenesis 1 (OMIM:228520); Fibrochondrogenesis (ORPHA:2021, frequent)
- COL11A2 (collagen type XI alpha 2 chain): Fibrochondrogenesis (ORPHA:2021, frequent)
- DLL4 (delta like canonical Notch ligand 4): Adams-Oliver syndrome (ORPHA:974, occasional)
- DOCK6 (dedicator of cytokinesis 6): Adams-Oliver syndrome (ORPHA:974, occasional)
- DPYSL5 (dihydropyrimidinase like 5): 3C syndrome (ORPHA:7, occasional)
- EOGT (EGF domain specific O-linked N-acetylglucosamine transferase): Adams-Oliver syndrome (ORPHA:974, occasional)
- ERI1 (exoribonuclease 1): Hoxha-Aliu syndrome (OMIM:620662, 2/2)
- FBXO28 (F-box protein 28): developmental and epileptic encephalopathy 100 (OMIM:619777, 1/1)
- FGFR2 (fibroblast growth factor receptor 2): Beare-Stevenson cutis gyrata syndrome (OMIM:123790, 1/1)
- HMGA2 (high mobility group AT-hook 2): Silver-Russell syndrome due to a point mutation (ORPHA:397590, occasional)
- HYMAI (hydatidiform mole associated and imprinted): Paternal uniparental disomy of chromosome 6 syndrome (ORPHA:96191, very frequent)
- IGF2 (insulin like growth factor 2): Silver-Russell syndrome due to a point mutation (ORPHA:397590, occasional)
- KCNH1 (potassium voltage-gated channel subfamily H member 1): Zimmermann-Laband syndrome (ORPHA:3473, frequent); Temple-Baraitser syndrome (ORPHA:420561, occasional)
- KCNN3 (potassium calcium-activated channel subfamily N member 3): Zimmermann-Laband syndrome (ORPHA:3473, frequent)
- MBTPS2 (membrane bound transcription factor peptidase, site 2): Ichthyosis follicularis-alopecia-photophobia syndrome (ORPHA:2273, frequent)
- MSX1 (msh homeobox 1): Hypodontia-dysplasia of nails syndrome (ORPHA:2228, very frequent)
- NOTCH1 (notch receptor 1): Adams-Oliver syndrome (ORPHA:974, occasional)
- PIGF (phosphatidylinositol glycan anchor biosynthesis class F): onychodystrophy, osteodystrophy, impaired intellectual development, and seizures syndrome (OMIM:619356, 1/2)
- PIGN (phosphatidylinositol glycan anchor biosynthesis class N): Fryns syndrome (ORPHA:2059, very frequent); Multiple congenital anomalies-hypotonia-seizures syndrome (ORPHA:280633, occasional)
- PIGO (phosphatidylinositol glycan anchor biosynthesis class O): hyperphosphatasia with impaired intellectual development syndrome 2 (OMIM:614749, 3/3)
- PLAG1 (PLAG1 zinc finger): Silver-Russell syndrome due to a point mutation (ORPHA:397590, occasional)
- PLAGL1 (PLAG1 like zinc finger 1): Paternal uniparental disomy of chromosome 6 syndrome (ORPHA:96191, very frequent)
- PLEC (plectin): Epidermolysis bullosa simplex with muscular dystrophy (ORPHA:257, very frequent)
- PTDSS1 (phosphatidylserine synthase 1): Lenz-Majewski hyperostotic dysplasia (ORPHA:2658, occasional)
- RBPJ (recombination signal binding protein for immunoglobulin kappa J region): Adams-Oliver syndrome (ORPHA:974, occasional)
- ROR2 (ROR family WNT receptor 2): brachydactyly type B1 (OMIM:113000)
- RPS6KA3 (ribosomal protein S6 kinase A3): Coffin-Lowry syndrome (ORPHA:192, frequent)
- SHOX (SHOX homeobox): Léri-Weill dyschondrosteosis (ORPHA:240, very frequent)
- TBC1D24 (TBC1 domain family member 24): DOORS syndrome (OMIM:220500, 30/30)
- TFAP2A (transcription factor AP-2 alpha): branchiooculofacial syndrome (OMIM:113620)
- TWIST2 (twist family bHLH transcription factor 2): ablepharon macrostomia syndrome (OMIM:200110, 1/10)
- VPS35L (VPS35 endosomal protein sorting factor like): 3C syndrome (ORPHA:7, occasional)
- WASHC5 (WASH complex subunit 5): 3C syndrome (ORPHA:7, occasional)
- ZNF462 (zinc finger protein 462): Weiss-Kruszka syndrome (OMIM:618619, 1/24)

Further genes annotated to more specific terms (12):
- DPF2 (double PHD fingers 2)
- SOX11 (SRY-box transcription factor 11)
- ARID1B (AT-rich interaction domain 1B)
- ARID1A (AT-rich interaction domain 1A)
- SMARCA4 (SWI/SNF related BAF chromatin remodeling complex subunit ATPase 4)
- PGAP2 (post-GPI attachment to proteins 2)
- SMARCD1 (SWI/SNF related BAF chromatin remodeling complex subunit D1)
- SMARCC2 (SWI/SNF related BAF chromatin remodeling complex subunit C2)
- SMARCB1 (SWI/SNF related BAF chromatin remodeling complex subunit B1)
- SOX4 (SRY-box transcription factor 4)
- ARID2 (AT-rich interaction domain 2)
- SMARCE1 (SWI/SNF related BAF chromatin remodeling complex subunit E1)
